6-phosphofructokinase activity
Candida tropicalis MYA-3404, Gene Ontology annotations

Catalysis of the reaction: ATP + D-fructose-6-phosphate = ADP + D-fructose 1,6-bisphosphate.

Identifier: GO:0003872
Synonyms: 6-phosphofructokinase reduction
Parent terms: is a phosphofructokinase activity
Aspect: molecular function
Evidence codes: IEA electronic annotation

Genes annotated directly (2):
- PFK1 (6-phosphofructokinase subunit alpha): enables, IEA
- PFK2 (6-phosphofructokinase subunit beta): enables, IEA
